PCMTD2 (Homo sapiens): relations recorded in curated interaction databases

PCMTD2 interacts with ACSL6 (IntAct/BioGRID) [PMID 32296183]; ARIH2 (BioGRID) [PMID 31253590]; ASH2L (BioGRID) [PMID 31076518]; ATP13A2 (IntAct/BioGRID) [PMID 22645275]; ATXN1 (IntAct) [PMID 32814053]; AUP1 (BioGRID) [PMID 26186194]; BRCA1 (BioGRID) [PMID 26831064]; CAPZB (BioGRID) [PMID 35271311]; CUL2 (BioGRID) [PMID 18187417]; CUL5 (IntAct/BioGRID) [PMID 18187417, 21145461, 28514442, 31253590, 33961781]; DCTN1 (IntAct) [PMID 32814053]; DMWD (IntAct) [PMID 32814053]; DPPA4 (BioGRID) [PMID 26687479]; ELOB (BioGRID) [PMID 18187417, 31253590]; ELOC (BioGRID) [PMID 18187417]; EZH2 (BioGRID) [PMID 27634302]; HTRA2 (IntAct) [PMID 32814053]; IFITM3 (IntAct/BioGRID) [PMID 30833792]; JPH3 (IntAct) [PMID 32814053]; JUN (IntAct) [PMID 25609649]; KIF1B (IntAct) [PMID 32814053]; MRPS11 (BioGRID) [PMID 26186194]; NANOG (BioGRID) [PMID 26687479]; NOS3 (IntAct) [PMID 32814053]; PCGF1 (BioGRID) [PMID 26687479].
PCMTD2 interacts with PIGP (IntAct) [PMID 35914814]; POU5F1 (BioGRID) [PMID 26687479]; PRKN (IntAct) [PMID 32814053]; PRNP (BioGRID) [PMID 36543142]; PTBP3 (IntAct) [PMID 22575643]; RNF11 (IntAct) [PMID 32814053]; RNF7 (BioGRID) [PMID 33961781]; SEPTIN3 (IntAct/BioGRID) [PMID 26186194, 28514442]; SNCA (IntAct) [PMID 32814053]; SPRED1 (IntAct) [PMID 32814053]; TARDBP (IntAct) [PMID 32814053]; TRIP13 (BioGRID) [PMID 25416956]; VAC14 (BioGRID) [PMID 25416956]; VHL (IntAct) [PMID 32814053].